microRNA set: UAGCACC
Species: Sus scrofa
Database: miEAA, miRBase Seed family mature

microRNAs (1):
ssc-miR-29a-3p
